Organism: Homo sapiens
Source: Harmonizome dataset PFOCR Pathway Figure Associations 2024
Set type: pathway
Association: protein-pathway associations extracted from figures in published literature
Measurement: association by literature curation

Genes (17):
- BRD4 (bromodomain containing 4)
- CEBPA (CCAAT enhancer binding protein alpha)
- CEBPB (CCAAT enhancer binding protein beta)
- CREBBP (CREB binding lysine acetyltransferase)
- EP300 (EP300 lysine acetyltransferase)
- FOXA1 (forkhead box A1)
- GPS2 (G protein pathway suppressor 2)
- HNF4A (hepatocyte nuclear factor 4 alpha)
- NELFA (negative elongation factor complex member A)
- NR1D1 (nuclear receptor subfamily 1 group D member 1)
- NR3C1 (nuclear receptor subfamily 3 group C member 1)
- ONECUT1 (one cut homeobox 1)
- PPARG (peroxisome proliferator activated receptor gamma)
- RAD21 (RAD21 cohesin complex component)
- RXRA (retinoid X receptor alpha)
- TF (transferrin)
- XBP1 (X-box binding protein 1)

Gene list: PMC10960062__F5
Trans-omic analysis reveals opposite metabolic dysregulation between feeding and fasting in liver associated with obesity (Pathway Figure Optical Character Recognition, )
Study: PMC10960062
Link: https://pfocr.wikipathways.org/figures/PMC10960062__F5.html
